# USF2 (upstream transcription factor 2, c-fos interacting)

Organism: Homo sapiens
Source: ChEA3 tissue library, urinary
Content: genes co-expressed with the factor in samples of this tissue

Co-expressed genes (300):
FIZ1, RING1, RAB11B, TRIR, RFNG, BTBD2, ZNF580, SPSB3, ZNF358, MAP2K7, INTS15, IRF2BP1, SELENOO, MED25, PCED1A, TAF6L, PTMS, CRTC1, TMEM259, GTPBP6, GSK3A, SDR39U1, ZNF579, MLLT1, SPPL2B,
RXRB, CSNK1G2, FBRSL1, ERF, RFX1, TBKBP1, UBALD1, ZNF865, UBXN6, FOXP4, RNF208, TCEA2, RHOT2, ABHD17A, ULK1, XAB2, ZNF513, PIAS4, ATG4D, VEGFB, NR2F6, RARA, SLC22A17, PTOV1, MVB12A,
SIX5, MBD6, USP20, YJU2B, SH2B1, GNA11, RAB40C, PIGQ, CLASRP, ZNF837, CCDC106, CAMSAP3, ZNF428, ZNF76, OTUD5, CLPTM1, CASKIN2, ARAF, ZNF467, REXO1, PLD3, SSBP4, BRAT1, HEXD, ATN1,
GPR137, BICRA, OBSL1, LRCH4, MIDN, UNK, H1-10, ZFPM1, ZBTB22, RBM42, ANO8, PCGF2, TMEM94, SARS2, ANTKMT, SNRNP70, PPP1R12C, DYRK1B, PALM, CTBP1, C8orf82, ZNF787, NOP53, DTX3, MAF1,
SRF, MYPOP, RNF44, LMF2, DXO, ARHGAP39, ZFTRAF1, EVI5L, JUND, HMG20B, MPND, TESK1, SLC25A6, NRTN, PCIF1, ZNF362, COQ8B, ZNF784, ARL8A, SLC2A4RG, INPPL1, MXD4, CDIPT, ATP13A1, GPS1,
PIP5K1C, NOXA1, U2AF2, GLI4, STRN4, STARD3, SART1, RHPN1, ENKD1, VPS37D, INAFM1, RUSF1, PAF1, TPGS1, SDF4, CIC, NPEPL1, FKBP8, MED16, PIK3R2, WBP1, AKAP17A, CADM4, NUDT16L1, FZR1,
FAM89B, KAT5, ABHD8, EBF4, PHF1, HSPBP1, GNB2, EIF3G, HDAC5, MOSPD3, SOX12, ATP6V0C, PPP1R16A, SF1, MEPCE, CXXC1, ZDHHC1, UCKL1, HOXC10, MLF2, TAF1C, SUPT5H, VPS28, KLHL22, DEDD2,
PABPN1, RHBDL1, MIB2, SPHK2, DCAF15, ACTR1B, GET4, SIRT6, BSG, VARS2, MTA1, NDUFV1, QTRT1, PNKP, CBX4, STX10, ROGDI, PAX2, FAM222A, MAPK8IP1, PICK1, HOXD9, SYVN1, TRAPPC14, CTDSP1,
ZER1, TYK2, ATG4B, AKAP8L, ABCA2, ZDHHC8, PRDX2, CTXN1, TP53I13, STK11, ARF5, UBALD2, LRRC24, DMPK, TSC22D4, PTDSS2, ECI1, CCDC61, NAPA, CLCN7, FBXW5, APBB3, AIP, GIGYF1, FITM1,
GDI1, TPRN, PRKACA, ZNF446, SYMPK, MED29, BAG6, TUSC1, PRKAR1B, FUZ, HOXD4, REPIN1, ZNF653, ASPSCR1, DNAL4, PAK4, WIZ, SAMD1, ARHGAP33, MIGA2, DHPS, SCX, CDK9, NHERF2, SEMA6C,
SSBP3, TMEM129, HOXC4, CDK11B, PACS2, YIPF2, SHARPIN, CCS, ALDH16A1, POLRMT, C6orf136, RCE1, AXIN1, FLOT1, ZSCAN18, FBRS, PRR36, PCSK4, KLC4, SP2, EGLN2, CLDN15, FAM193B, LEMD2, SAMD11,
BCKDHA, TMEM175, MAP2K2, ENDOG, MAP1LC3A, EHMT2, WASHC1, ABCD1, PRKCSH, AC009336.19, MEGF8, CTSF, GRINA, ZNF444, CHLSN, CC2D1A, ATXN7L2, CPSF1, SMO, SCT, PPP6R2, SHC2, RTL8C, GLIS2, TLE5
